PMC9447877-pone.0273182.s003.xlsx-Sheet1-PURCELL SENESCENCE UP
Homo sapiens, Enrichr library Rummagene signatures

Study: PMC9447877
Set type: gene sets mined from supplementary tables of open-access papers
Resource: https://rummagene.com/

Labelled up (45):
- MMP12 (matrix metallopeptidase 12)
- APOL4 (apolipoprotein L4)
- IL1A (interleukin 1 alpha)
- GCA (grancalcin)
- CLDN1 (claudin 1)
- IL1RN (interleukin 1 receptor antagonist)
- APOL1 (apolipoprotein L1)
- LGALS9 (galectin 9)
- LGALS9B (galectin 9B)
- IFI27 (interferon alpha inducible protein 27)
- TNFAIP3 (TNF alpha induced protein 3)
- C3 (complement C3)
- RSPO3 (R-spondin 3)
- MYD88 (MYD88 innate immune signal transduction adaptor)
- LGALS9C (galectin 9C)
- BIRC3 (baculoviral IAP repeat containing 3)
- IDO1 (indoleamine 2,3-dioxygenase 1)
- BATF2 (basic leucine zipper ATF-like transcription factor 2)
- PLAU (plasminogen activator, urokinase)
- ISG20 (interferon stimulated exonuclease gene 20)
- PMAIP1 (phorbol-12-myristate-13-acetate-induced protein 1)
- DUSP6 (dual specificity phosphatase 6)
- IL1B (interleukin 1 beta)
- RTP4 (receptor transporter protein 4)
- CD82 (CD82 molecule)
- GMPR (guanosine monophosphate reductase)
- MLKL (mixed lineage kinase domain like pseudokinase)
- TNFAIP6 (TNF alpha induced protein 6)
- ATF3 (activating transcription factor 3)
- CTSS (cathepsin S)
- CXCL1 (C-X-C motif chemokine ligand 1)
- IFI30 (IFI30 lysosomal thiol reductase)
- CXCL3 (C-X-C motif chemokine ligand 3)
- CYP1A1 (cytochrome P450 family 1 subfamily A member 1)
- APOL3 (apolipoprotein L3)
- ICAM1 (intercellular adhesion molecule 1)
- IFI27L2 (interferon alpha inducible protein 27 like 2)
- IFI27L1 (interferon alpha inducible protein 27 like 1)
- LCP1 (lymphocyte cytosolic protein 1)
- CXCL2 (C-X-C motif chemokine ligand 2)
- OASL (2'-5'-oligoadenylate synthetase like)
- COL17A1 (collagen type XVII alpha 1 chain)
- APOL2 (apolipoprotein L2)
- GNG11 (G protein subunit gamma 11)
- TNFRSF18 (TNF receptor superfamily member 18)
